Transcription factor: CHD4 (chromodomain helicase DNA binding protein 4)
Species: Homo sapiens
Database: TransmiR v3, ChIP-seq

Level 1: binding at a predicted promoter (40):
- hsa-mir-6724-1
- hsa-mir-4669
- hsa-mir-33b
- hsa-mir-29c
- hsa-mir-3928
- hsa-mir-6510
- hsa-mir-6836
- hsa-mir-5194
- hsa-mir-30a
- hsa-mir-628
- hsa-mir-641
- hsa-mir-33a
- hsa-mir-4492
- hsa-mir-6853
- hsa-mir-4721
- hsa-mir-6724-3
- hsa-mir-548aw
- hsa-mir-4298
- hsa-mir-10401
- hsa-mir-6777
- hsa-mir-4736
- hsa-mir-4728
- hsa-mir-6513
- hsa-mir-3181
- hsa-mir-29b-2
- hsa-mir-5692a-2
- hsa-mir-4672
- hsa-mir-3646
- hsa-mir-5088
- hsa-mir-6753
- hsa-mir-765
- hsa-mir-3648-1
- hsa-mir-1825
- hsa-mir-12136
- hsa-mir-8077
- hsa-mir-7-3
- hsa-mir-7847
- hsa-mir-6772
- hsa-mir-1229
- hsa-mir-548s

Level 2: binding at a promoter supported by high-throughput data (14):
hsa-mir-4461, hsa-mir-6862-1, hsa-mir-6506, hsa-mir-6862-2, hsa-mir-4685, hsa-mir-638, hsa-mir-4748, hsa-mir-3175, hsa-mir-484, hsa-mir-4756, hsa-mir-6874, hsa-mir-4667, hsa-mir-4485, hsa-mir-6793
